Gene list: Passive Tremor
Species: Homo sapiens
Database: Enrichr library DisGeNET
Set type: genes associated with a disease
Resource: https://www.disgenet.org

Genes (9):
ACHE, ADORA2A, ADRB2, ATP7A, CHRM4, CYP2D6, HTR1A, SCN8A, TRH
